Organism: Homo sapiens
Source: Gene Ontology annotations
Aspect: cellular component
Evidence codes: IBA biological aspect of ancestor; IDA direct assay

Genes annotated directly (2):
- TAS1R3: part of, IDA PMID:16720576
- TAS1R2: part of, IDA PMID:16720576; IBA

GO term: sweet taste receptor complex
A protein complex which is capable of sweet taste receptor activity.
Identifier: GO:1903767
Parent terms: is a taste receptor complex
